Increased Grip Strength MP:0010052
Mus musculus, Enrichr library MGI Mammalian Phenotype Level 4 2024

Set type: genes associated with a phenotype
Resource: http://www.informatics.jax.org/

Genes (338):
A1cf, Abcb9, Abcc9, Abcd3, Abhd15, Abtb2, Acad11, Acadm, Adamts4, Adamtsl4, Adamtsl5, Adgrf5, Adnp2, Adpgk, Aff4, Agbl2, Ago3, Ahcy, Akr1b10, Akr1d1, Aldh1b1, Alk, Amigo2, Anapc1, Ap4e1,
Apeh, ARF2P, Armh3, Armh4, Arrb2, Art4, Ash1l, Asxl2, Tat, Atp8b1, Bach2, Bag3, Baz1a, Bcl2l11, Bcl7b, Bdkrb1, Bmp4, Bnip2, Brd3, Brd4, C1ORF198, Hpca, Camk1d, Camsap1, Cbx2,
Cbx5, Ccdc117, Ccdc134, Ccdc28a, Ccdc50, Ccdc85a, Ccdc90b, Ccl25, Ccnd2, Cd200, Cd300a, Cd55, Cdc20, Cdk19, Chchd10, Chd1, Chd2, Chp2, Chrnb4, Cib1, Clcnka, Cldn12, Cnot10, Col24a1, Comt,
Cps1, Crtac1, Csmd3, Csnk1g1, Cstf3, Cttnbp2, Dbnl, Dclk1, Ddah1, DEFB103A, Dguok, Dlg4, Dmgdh, Dmwd, Dnaja1, Dnmt3a, Dock4, Dok4, Dop1b, Dpm1, Dram1, Dym, Dync1li1, Edc4, Efr3b,
Ehmt1, Ell2, Elmo1, Espnl, Esrra, Etfa, Ewsr1, F10, Fam161a, Fbrsl1, Fbxw9, Fdx1, Fgf17, Foxb2, Fscn3, Fsd2, Gabra2, Galk2, Gbgt1, Ghrhr, Gmds, Gmnc, Gnb4, Gng12, Golph3,
Golt1b, Gpa33, Gpr83, Grm7, Gtpbp10, Gyg1, Hectd2, Hhipl1, Hook3, Hsd17b4, Hsp90aa1, Htt, Ifi27, Ift56, Igf2bp3, Igsf9, Ik, Il15, Il1r2, Iqgap1, Irx3, Itga8, Kcnab2, Kcnc3, Kif3b,
Klhl18, Klrb1, Kndc1, Lamc3, Lats1, Ldlr, Lgr5, Limd1, Lpcat2, Lpin1, Lrmda, Lsm1, Lyplal1, Lyst, Macroh2a2, Maf, Map7d1, Mbip, Mcidas, Mcl1, Mcm4, Mmaa, Mmd, Mrpl23, Mag,
Mthfd2, Mylip, Myo15a, Naa10, Ncoa1, Ndfip2, Ndufa8, Nedd4, Nelfe, Neurod2, Nfkbil1, Nkiras1, Nodal, Myc, Notch1, Npc1, Npepps, Nphp3, Npr2, Nrbp1, Nucb1, Nup35, Nxn, Ogdh, Orc1,
Oscar, Papolg, pc, Pcdhb4, Pdcd6ip, Pgbd5, Phf7, Pierce1, Pigh, Pitx2, Pitx3, Pkmyt1, Pkn3, Pla2g2f, Pla2g4e, Plag1, Plcb4, Pls3, Pole3, Polq, Popdc1, Postn, Ppm1a, Ppm1n, Prkra,
Psen1, Tep1, Pth1r, Ptp4a2, Pttg1, Pxdn, Qsox1, Rab32, Rab3gap1, Rab8a, Ramac, Rbmx, Rbpj, Rhbdf1, Rimklb, RNASET2, Rnf10, Rnf168, Rnf208, Rras, Rspo1, Rxylt1, Sbf1, Sec14l1, Sel1l3,
Septin10, Setd2, Setdb2, Sp5, Sfxn5, Sgms1, Shank1, Shc4, Slc13a5, Slc17a1, Slc20a2, Slc22a17, Slc24a3, Slc24a5, Slc25a10, Slc25a24, Slc29a1, Slc30a4, Slc39a10, Slc5a7, Slc6a7, Slc9a9, Snx12, Snx14, Sox14,
Spr, Srbd1, Srsf6, Stimate, Stx3, Stxbp1, Syn3, Syncrip, Syne2, Taco1, Taf13, Taf5, Tanc2, Tango2, Tenm4, Tent5c, Tfap2b, Tg, Thap1, Tldc2, Tm4sf5, Tmem116, Tmem67, Tmem70, Tmem72,
Tnfrsf1a, Tnks2, Tppp, Traf6, Tram2, Trim29, Trmt2b, Trpm6, Tsen54, Tspan13, Tspan9, Tspoap1, Tst, Ttbk1, Ttc28, Ttll7, Tvp23b, Twist1, U2af1, Ube2o, Ubtf, Ubxn7, Unk, Unkl, Usp19,
Vgf, Vps9d1, Wsb2, Xbp1, Xrcc5, Zfp146, Zfp202, Zfp711, Zfp74, Zfp93, Zmat5, ZNF565, Znhit2
